Relations of Homo sapiens CENPQ in MSigDB transcription factor motif sets, through Pathway Commons

CENPQ has its expression controlled by CREB1; ELK1.